Gene list: hsa-miR-3165
Species: Homo sapiens
Database: Harmonizome dataset TargetScan Predicted Nonconserved microRNA Targets
Link: http://www.targetscan.org/cgi-bin/targetscan/vert_70/targetscan.cgi?mirg=hsa-miR-3165
Set type: microRNA
Association: target gene-microRNA associations predicted using nonconserved miRNA seed sequences
Measurement: association by computational motif search

Genes (378):
DSG4, PRM1, TMEM217, CNOT7, MIS18BP1, DNAL1, AVIL, MSH3, ERC1, EMC8, MKRN1, PRAMEF14, VAPB, CMPK2, C18orf54, BDH1, CCSER1, POU3F2, COL21A1, MPV17L, SNX13, MRAP2, TMEM39B, LOC400736, CACHD1,
NEK4, MAN1A1, RAB11FIP1, SEC62, HECTD1, EIF5B, PRIMA1, CEP68, ZNF572, GPX5, FAM229B, ZC3H14, ZNF707, SH2D4B, RHOBTB1, DEF6, SPRR4, MUC21, SLC36A3, TTC3, CMKLR1, TMEM169, G0S2, EPO, GNS,
DOCK8, FRMD6, SAP30L, AOX1, SNX19, ZNF746, CACNA1C, G6PC2, CNTNAP5, ITGA9, ZFP82, GABRA1, EARS2, TIGIT, TPRA1, NCMAP, TTLL5, PSMF1, GTF2F1, KRTAP10-11, TMEM174, TPSD1, CSF2RB, RETSAT, MANBAL,
SRRM4, SUGP1, FOXN4, ERCC2, HIGD1A, CEP44, HID1, ERICH6B, AFF2, TRMT44, SERPING1, RD3, MIEF2, LTBP2, FIBP, MAGEA8, NECTIN4, WWC3, CAVIN3, IL6R, TRIM17, FGF2, NT5DC1, PLXNB3, LMO4,
BSPRY, GSTM4, RYR2, SRPK1, ZNF266, YPEL1, PPP1R17, GRIA4, FBXW10B, LHFPL5, TRIM44, TM7SF2, RDH10, CAPN5, TMEM63C, CLXN, AP3M2, PARP11, ACSL4, PRR3, SYNJ2, RHO, UPF2, ATF6, RPL32,
CLCN5, ARHGEF15, STMP1, POT1, ADAMTS17, TBC1D22B, TIMMDC1, NOTCH2NLA, SYPL2, LRRC75A, SOX5, RGS20, CAPZA1, VCAN, GOLGA7B, DOCK8-AS1, KLF14, TMED4, HERC1, ATF7IP, CALB2, ZKSCAN5, NBEA, PHF20, EFHC1,
ZBTB10, ITSN1, PTPN22, OCA2, CEACAM7, ATP11AUN, EFHD1, SIGLEC14, TP53, YWHAG, GLRB, SPEF2, ING4, ZNF215, OSBPL1A, ACKR4, SLC26A7, LHFPL6, PRICKLE2, ZHX3, TM9SF4, SLITRK1, PIP4K2B, RNF11, SLC4A10,
GNAT1, GPBP1, TOR1AIP1, TRNT1, NTRK3, IQCE, POMC, AHNAK2, PYCR3, GYG2, LCORL, ANKHD1, VSX2, SUPT3H, CEP19, GREB1, RTN4IP1, SLIT1, FGF12, TMEM50A, NPLOC4, TRIM29, HOOK3, RNASE11, HELZ,
DDHD2, TRPM2, PADI3, MYF5, ANKLE1, KIFC2, SIGLEC10, GPR12, RASGRP4, KCNJ4, PRR27, RALB, MRPL10, GSE1, SYPL1, EGFR, MED13L, CPED1, RNF19A, DEGS1, MBD2, ISOC2, CIAPIN1, MS4A3, USP54,
CLEC5A, QTMAN, SLC35F1, LRRC34, PCDHGA11, PHB1, GALR1, MYL2, TRMT13, PRPS1, TXLNG, CMC4, NLRC5, NARS1, NABP2, ZNF346, KDM1A, CCDC175, SKIDA1, EFNA5, TENM4, ASAP2, KALRN, NETO1, LDLR,
EDNRA, BCL11A, ZSWIM1, NRCAM, TCTA, MUC15, CIT, MRPL17, SAMD9L, KCNH8, TBR1, PABIR2, SSX2IP, RCAN3, CRNKL1, NFASC, YBEY, LIMCH1, SLC4A5, BCAN, PPM1M, L3MBTL4, GPD1L, SH2B3, C2CD2,
CCDC179, FAM13B, NAIP, DUOX2, SCAMP1, NPY, WTAP, PERP, ADAMTS19, UGT3A2, TSHR, SC5D, KCNK17, KRTAP4-2, NASP, SLC24A2, GLRA3, RBM41, NUBPL, ZNF317, DNAJC15, GABRR1, DCDC2, SCGB1D1, CORO2A,
NBR1, OGN, FDFT1, TMEM134, ZNF217, TTN, HMGA2, ANKRD30B, CLDN18, CDH6, RFX5, ZNF584, TUBGCP5, PKNOX2, ADGRV1, MIER1, CC2D1B, TRIM68, CXXC4, AIM2, VMP1, CAMKK1, OPN5, COL3A1, LY6K,
CENATAC, SEC16A, SYT7, AMIGO3, ZNF605, UNC93A, SEMA3A, NODAL, IGFBP1, FNIP1, FHIP2A, IFRD2, NPAP1, RTN4RL1, NUSAP1, TBC1D16, PCSK1, XRCC3, KCNMA1, MCCC1, CDX1, ACTN2, KHDRBS3, TBX19, PSME3IP1,
MRM3, ZNF782, ANKRD13C-DT, CNDP1, MAN2A1, AARSD1, CSGALNACT1, IFIT2, CACNB4, SGMS2, HLA-DPB1, LOC100506688, PGM3, SARDH, LY6G5C, PURG, TDRD1, TP63, SS18, ZNF800, BAG1, FBP1, GJA3, MS4A10, TXNL4B,
CLEC4G, NSFL1C, SIRT1
